cataract 15 multiple types
Saccharomyces cerevisiae S288C, Alliance of Genome Resources disease annotations

A cataract that has material basis in heterozygous mutation in the MIP gene on chromosome 12q13.

Identifier: DOID:0110251
Synonyms: CTRCT15; MIP-RELATED CONDITION
Parent terms: is a autosomal dominant disease; is a cataract
Evidence codes: IEA electronic annotation

Associated genes (2):
- AQY1 (Aqy1p): implicated via orthology, IEA based on MIP (Hsa), Mip (Mmu)
- YLL053C (uncharacterized protein): implicated via orthology, IEA based on MIP (Hsa), Mip (Mmu)
